Organism: Homo sapiens
Source: Enrichr library Rummagene signatures
Set type: gene sets mined from supplementary tables of open-access papers
Resource: https://rummagene.com/

Labelled down (13):
- DDIT4 (DNA damage inducible transcript 4)
- LIAS (lipoic acid synthetase)
- GPX4 (glutathione peroxidase 4)
- SNAI2 (snail family transcriptional repressor 2)
- OMD (osteomodulin)
- HADH (hydroxyacyl-CoA dehydrogenase)
- LPL (lipoprotein lipase)
- LGMN (legumain)
- HGF (hepatocyte growth factor)
- PTGES (prostaglandin E synthase)
- EGFLAM (EGF like, fibronectin type III and laminin G domains)
- IGF1 (insulin like growth factor 1)
- ADIPOQ (adiponectin, C1Q and collagen domain containing)

Set: PMC9538974-JCB 202111137 TableS3.xlsx-AD16 EX527 Down Genes GO BP-Unnamed 15
Study: PMC9538974
